Phenotype: Increased circulating free fatty acid level
Species: Homo sapiens
Database: Human Phenotype Ontology gene annotations
Description: A higher than normal levels of the fatty acids which can occur in plasma as a result of lipolysis in adipose tissue or when plasma triacyglycerols are taken into tissues.
Identifier: HP:0030781
Parent terms: is a Abnormal circulating free fatty acid concentration

Genes with this phenotype in their diseases (7):
- ACADVL (acyl-CoA dehydrogenase very long chain): Very long chain acyl-CoA dehydrogenase deficiency (ORPHA:26793, frequent)
- AKT2 (AKT serine/threonine kinase 2): Hypoinsulinemic hypoglycemia and body hemihypertrophy (ORPHA:293964)
- DOLK (dolichol kinase): DK1-congenital disorder of glycosylation (OMIM:610768, 1/4)
- GLYCTK (glycerate kinase): D-glyceric aciduria (ORPHA:941, frequent)
- HADH (hydroxyacyl-CoA dehydrogenase): Hyperinsulinism due to short chain 3-hydroxylacyl-CoA dehydrogenase deficiency (ORPHA:71212, very frequent)
- HMGCS2 (3-hydroxy-3-methylglutaryl-CoA synthase 2): 3-hydroxy-3-methylglutaryl-CoA synthase deficiency (OMIM:605911, 13/13)
- LMNA (lamin A/C): familial partial lipodystrophy, Dunnigan type (OMIM:151660, 3/6)
